Organism: Caenorhabditis elegans
Source: WormBase development annotations

Genes expressed at this stage: WBPaper00040986 (102):
hsp-3, ceh-36, mml-1, nhr-57, pha-4, ZK185.1, ceh-21, gadr-1, lin-11, lir-2, mel-28, lin-13, end-1, sdz-38, B0310.2, dsl-1, ceh-6, pes-1, pax-3, pgp-2, nfyb-1, lin-32, moe-3, cnd-1, elt-6,
sdc-2, R144.3, cep-1, zip-9, pgp-3, nhr-25, hlh-1, lin-1, T22C8.3, nhr-49, ref-2, egl-27, lin-39, mab-5, myrf-2, nhr-171, tps-2, nhr-23, tbx-8, hlh-16, C25D7.10, nob-1, cwn-1, tbx-38, nhr-79,
F16B12.6, eef-1A.1, saeg-2, nhr-69, nhr-2, ceh-41, tbx-11, hmg-11, mep-1, unc-130, sea-1, his-72, hmg-1.2, lin-26, F21D5.9, dhhc-10, swsn-7, sdz-28, elt-2, rbm-26, ref-1, ceh-43, fkh-4, irx-1, attf-4,
sma-9, mir-57, aptf-4, skr-8, pros-1, alr-1, pal-1, eor-1, madf-10, dpy-31, nhr-68, tlp-1, pbrm-1, attf-2, C50F7.5, vab-7, cdc-5L, egl-5, ceh-27, sup-37, isw-1, dpl-1, glp-1, lsy-27, hnd-1,
hlh-3, die-1

Life stage: 174 min post first-cleavage Ce
The time period encompassing the 174th minute post first cleavage at 20 Centigrade with respect to Sulston's lineage tree.
Identifier: WBls:0000285
Parent terms: is a occurrent; is a C. elegans life stage occurring during gastrulation; part of gastrulating embryo Ce
